microRNA set: CTBP1
Species: Homo sapiens
Database: miEAA, NPInter mature

microRNAs (86):
hsa-miR-548j-5p, hsa-miR-130b-3p, hsa-miR-149-3p, hsa-miR-579-3p, hsa-miR-665, hsa-miR-4291, hsa-miR-152-3p, hsa-miR-1908-5p, hsa-miR-3145-3p, hsa-miR-338-3p, hsa-miR-381-3p, hsa-miR-548d-3p, hsa-miR-590-3p, hsa-miR-617, hsa-miR-548q, hsa-miR-377-3p, hsa-miR-606, hsa-miR-570-3p, hsa-miR-302f, hsa-miR-300, hsa-miR-137-3p, hsa-miR-942-5p, hsa-miR-553, hsa-miR-548w, hsa-miR-548x-3p,
hsa-miR-154-3p, hsa-miR-3065-3p, hsa-miR-944, hsa-miR-7-2-3p, hsa-miR-4324, hsa-miR-105-3p, hsa-miR-1200, hsa-miR-4251, hsa-miR-548i, hsa-miR-558, hsa-miR-132-3p, hsa-miR-548c-3p, hsa-miR-140-3p, hsa-miR-449c-3p, hsa-miR-1269a, hsa-miR-495-3p, hsa-miR-548h-5p, hsa-miR-3163, hsa-miR-532-3p, hsa-miR-499a-3p, hsa-miR-212-3p, hsa-miR-761, hsa-miR-224-3p, hsa-miR-559, hsa-miR-487a-3p,
hsa-miR-513b-5p, hsa-miR-409-3p, hsa-miR-3681-3p, hsa-miR-655-3p, hsa-miR-1290, hsa-miR-485-3p, hsa-miR-29a-3p, hsa-miR-548b-3p, hsa-miR-302b-3p, hsa-miR-621, hsa-miR-3180-3p, hsa-miR-3159, hsa-miR-214-3p, hsa-miR-512-3p, hsa-miR-218-2-3p, hsa-miR-664a-3p, hsa-miR-663a, hsa-miR-524-3p, hsa-miR-1283, hsa-miR-212-5p, hsa-miR-10b-3p, hsa-miR-4272, hsa-miR-1286, hsa-miR-4271, hsa-miR-548a-5p,
hsa-miR-520d-3p, hsa-miR-541-3p, hsa-miR-3167, hsa-miR-522-3p, hsa-miR-582-3p, hsa-miR-302d-3p, hsa-miR-1197, hsa-miR-186-3p, hsa-miR-7-1-3p, hsa-miR-138-2-3p, hsa-miR-614
